# sulfate adenylyltransferase (ATP) activity

Organism: Caenorhabditis elegans
Source: Gene Ontology annotations
Aspect: molecular function
Evidence codes: EXP inferred from experiment; IEA electronic annotation

Catalysis of the reaction: sulfate + ATP + H+ = adenosine 5'-phosphosulfate + diphosphate.

Genes annotated directly (1):
- pps-1 (Sulfate adenylyltransferase): enables, EXP PMID:16497669; IEA

Identifier: GO:0004781
Synonyms: ATP:sulfate adenylyltransferase activity; sulphate adenylyltransferase (ATP) activity
Parent terms: is a sulfate adenylyltransferase activity
